Organism: Homo sapiens
Source: CellMarker 2.0
Tissue: Embryonic prefrontal cortex
Condition: normal

Marker genes (35):
- ARX (aristaless related homeobox): single-cell sequencing (PMID 29539641)
- CELF4 (CUGBP Elav-like family member 4): single-cell sequencing (PMID 29539641)
- CKS2 (CDC28 protein kinase regulatory subunit 2): single-cell sequencing (PMID 29539641)
- CXCR4 (C-X-C motif chemokine receptor 4): single-cell sequencing (PMID 29539641)
- DLX1 (distal-less homeobox 1): single-cell sequencing (PMID 29539641)
- DLX2 (distal-less homeobox 2): single-cell sequencing (PMID 29539641)
- DLX5 (distal-less homeobox 5): single-cell sequencing (PMID 29539641)
- ERBB4 (erb-b2 receptor tyrosine kinase 4): single-cell sequencing (PMID 29539641)
- FDFT1 (farnesyl-diphosphate farnesyltransferase 1): single-cell sequencing (PMID 29539641)
- GAD1 (glutamate decarboxylase 1): single-cell sequencing (PMID 29539641)
- GAD2 (glutamate decarboxylase 2): single-cell sequencing (PMID 29539641)
- GNG5 (G protein subunit gamma 5): single-cell sequencing (PMID 29539641)
- HMGB2 (high mobility group box 2): single-cell sequencing (PMID 29539641)
- IGFBPL1 (insulin like growth factor binding protein like 1): single-cell sequencing (PMID 29539641)
- INA (internexin neuronal intermediate filament protein alpha): single-cell sequencing (PMID 29539641)
- LDHA (lactate dehydrogenase A): single-cell sequencing (PMID 29539641)
- LHX6 (LIM homeobox 6): single-cell sequencing (PMID 29539641)
- LINC01551 (long independently transcribed non-coding RNA 1551): single-cell sequencing (PMID 29539641)
- MAF (MAF bZIP transcription factor): single-cell sequencing (PMID 29539641)
- MDK (midkine): single-cell sequencing (PMID 29539641)
- MEF2C (myocyte enhancer factor 2C): single-cell sequencing (PMID 29539641)
- MEG3 (maternally expressed 3): single-cell sequencing (PMID 29539641)
- NEUROD1 (neuronal differentiation 1): single-cell sequencing (PMID 29539641)
- NEUROD6 (neuronal differentiation 6): single-cell sequencing (PMID 29539641)
- NRXN3 (neurexin 3): single-cell sequencing (PMID 29539641)
- PDE4DIP (phosphodiesterase 4D interacting protein): single-cell sequencing (PMID 29539641)
- PHLDA1 (pleckstrin homology like domain family A member 1): single-cell sequencing (PMID 29539641)
- PLS3 (plastin 3): single-cell sequencing (PMID 29539641)
- PPP1R17 (protein phosphatase 1 regulatory subunit 17): single-cell sequencing (PMID 29539641)
- PTPRZ1 (protein tyrosine phosphatase receptor type Z1): single-cell sequencing (PMID 29539641)
- PTTG1 (PTTG1 regulator of sister chromatid separation, securin): single-cell sequencing (PMID 29539641)
- SOX2-OT (SOX2 overlapping transcript): single-cell sequencing (PMID 29539641)
- UBE2C (ubiquitin conjugating enzyme E2 C): single-cell sequencing (PMID 29539641)
- UBE2T (ubiquitin conjugating enzyme E2 T): single-cell sequencing (PMID 29539641)
- VIM (vimentin): single-cell sequencing (PMID 29539641)

Cell type: Interneuron, Embryonic prefrontal cortex
Cell Ontology: CL:0000099
Papers: A single-cell RNA-seq survey of the developmental landscape of the human prefrontal cortex. Nature 2018 (PMID 29539641)
